# Hamster Insulinoma

Organism: Homo sapiens
Source: DisGeNET, all sources
Class: Neoplastic Process

Score below 0.1, mostly text-mined (7):
GIP, GLS, KCNJ1, KCNJ3, KCNJ5, KCNJ6, HNF1A

UMLS: C4525496
